Pentose shunt
Homo sapiens, Human Protein Atlas

Genes (2):
- PGD (phosphogluconate dehydrogenase)
- TALDO1 (transaldolase 1)
